Organism: Homo sapiens
Source: miEAA, GO Annotations indirect mature

microRNAs (219):
hsa-let-7b-5p, hsa-let-7d-5p, hsa-miR-105-5p, hsa-miR-1182, hsa-miR-1199-5p, hsa-miR-1202, hsa-miR-1208, hsa-miR-1224-3p, hsa-miR-124-3p, hsa-miR-1260a, hsa-miR-1260b, hsa-miR-1273h-5p, hsa-miR-1286, hsa-miR-1304-3p, hsa-miR-1306-5p, hsa-miR-1307-3p, hsa-miR-132-3p, hsa-miR-1324, hsa-miR-1343-3p, hsa-miR-140-5p, hsa-miR-143-5p, hsa-miR-149-3p, hsa-miR-150-5p, hsa-miR-151a-3p, hsa-miR-153-3p,
hsa-miR-155-5p, hsa-miR-15a-3p, hsa-miR-16-5p, hsa-miR-17-5p, hsa-miR-193b-3p, hsa-miR-194-5p, hsa-miR-196a-5p, hsa-miR-1972, hsa-miR-202-5p, hsa-miR-203b-5p, hsa-miR-205-3p, hsa-miR-2115-3p, hsa-miR-2116-3p, hsa-miR-212-3p, hsa-miR-215-3p, hsa-miR-216b-3p, hsa-miR-2276-5p, hsa-miR-23a-5p, hsa-miR-23b-5p, hsa-miR-24-3p, hsa-miR-25-5p, hsa-miR-26b-5p, hsa-miR-27a-3p, hsa-miR-27b-3p, hsa-miR-300,
hsa-miR-30b-3p, hsa-miR-30c-1-3p, hsa-miR-30c-2-3p, hsa-miR-30d-5p, hsa-miR-3122, hsa-miR-3159, hsa-miR-3192-5p, hsa-miR-32-5p, hsa-miR-323a-3p, hsa-miR-335-5p, hsa-miR-342-3p, hsa-miR-34a-5p, hsa-miR-34b-3p, hsa-miR-3529-5p, hsa-miR-3606-3p, hsa-miR-3606-5p, hsa-miR-361-5p, hsa-miR-3614-5p, hsa-miR-3622b-5p, hsa-miR-3664-5p, hsa-miR-367-5p, hsa-miR-3671, hsa-miR-3674, hsa-miR-3689a-3p, hsa-miR-3689b-3p,
hsa-miR-3689c, hsa-miR-374a-5p, hsa-miR-374b-5p, hsa-miR-375-3p, hsa-miR-376a-2-5p, hsa-miR-377-5p, hsa-miR-379-5p, hsa-miR-381-3p, hsa-miR-383-3p, hsa-miR-3913-5p, hsa-miR-3922-5p, hsa-miR-3929, hsa-miR-3972, hsa-miR-423-3p, hsa-miR-4284, hsa-miR-4292, hsa-miR-4421, hsa-miR-4423-5p, hsa-miR-4426, hsa-miR-4438, hsa-miR-4446-5p, hsa-miR-4451, hsa-miR-4460, hsa-miR-4478, hsa-miR-450a-1-3p,
hsa-miR-4524b-3p, hsa-miR-4530, hsa-miR-4537, hsa-miR-455-3p, hsa-miR-455-5p, hsa-miR-4638-5p, hsa-miR-4639-3p, hsa-miR-4647, hsa-miR-4650-3p, hsa-miR-4652-3p, hsa-miR-4662b, hsa-miR-4663, hsa-miR-4684-5p, hsa-miR-4695-3p, hsa-miR-4713-5p, hsa-miR-4722-5p, hsa-miR-4725-5p, hsa-miR-4727-3p, hsa-miR-4728-5p, hsa-miR-4729, hsa-miR-4732-5p, hsa-miR-4738-3p, hsa-miR-4743-3p, hsa-miR-4753-5p, hsa-miR-4755-3p,
hsa-miR-4768-5p, hsa-miR-4772-3p, hsa-miR-4775, hsa-miR-4797-5p, hsa-miR-485-5p, hsa-miR-5006-5p, hsa-miR-5007-5p, hsa-miR-504-5p, hsa-miR-505-3p, hsa-miR-510-3p, hsa-miR-513a-3p, hsa-miR-513a-5p, hsa-miR-513c-3p, hsa-miR-532-3p, hsa-miR-539-5p, hsa-miR-548ae-3p, hsa-miR-548ah-3p, hsa-miR-548aj-3p, hsa-miR-548am-3p, hsa-miR-548aq-3p, hsa-miR-548g-3p, hsa-miR-548j-3p, hsa-miR-548x-3p, hsa-miR-5582-3p, hsa-miR-5585-3p,
hsa-miR-5586-3p, hsa-miR-5693, hsa-miR-5699-3p, hsa-miR-5700, hsa-miR-580-5p, hsa-miR-581, hsa-miR-590-3p, hsa-miR-593-3p, hsa-miR-607, hsa-miR-6086, hsa-miR-624-3p, hsa-miR-627-3p, hsa-miR-629-3p, hsa-miR-645, hsa-miR-6499-3p, hsa-miR-6500-3p, hsa-miR-6501-5p, hsa-miR-6511b-5p, hsa-miR-6512-5p, hsa-miR-6513-5p, hsa-miR-6516-5p, hsa-miR-656-5p, hsa-miR-658, hsa-miR-660-3p, hsa-miR-6718-5p,
hsa-miR-6732-3p, hsa-miR-6742-3p, hsa-miR-6746-3p, hsa-miR-6751-3p, hsa-miR-6773-3p, hsa-miR-6779-5p, hsa-miR-6780a-5p, hsa-miR-6783-3p, hsa-miR-6785-5p, hsa-miR-6788-5p, hsa-miR-6791-5p, hsa-miR-6794-3p, hsa-miR-6799-5p, hsa-miR-6800-5p, hsa-miR-6802-5p, hsa-miR-6807-5p, hsa-miR-6809-3p, hsa-miR-6811-5p, hsa-miR-6815-5p, hsa-miR-6818-3p, hsa-miR-6832-5p, hsa-miR-6833-3p, hsa-miR-6845-3p, hsa-miR-6852-5p, hsa-miR-6865-5p,
hsa-miR-6867-3p, hsa-miR-6873-3p, hsa-miR-6879-3p, hsa-miR-6883-5p, hsa-miR-6884-5p, hsa-miR-6888-3p, hsa-miR-6890-3p, hsa-miR-6895-3p, hsa-miR-7106-5p, hsa-miR-7151-3p, hsa-miR-744-3p, hsa-miR-7853-5p, hsa-miR-8067, hsa-miR-873-5p, hsa-miR-887-5p, hsa-miR-922, hsa-miR-935, hsa-miR-939-3p, hsa-miR-98-5p

microRNA set: pseudouridine synthase activity (GO:0009982)
